Gene list: REACTOME_CILIUM_ASSEMBLY
Species: Homo sapiens
Database: MSigDB 2026.2.Hs, Reactome pathways
Description: Cilium Assembly
Exact source: R-HSA-5617833

Members (233):
IFT25, MYB, IFT81, CEP164, EXOC2, SSTR3, BBS4, TUBB2A, ATAT1, KIF3B, CEP63, CEP192, CEP152, CEP135, RAB3IP, TUBB8B, IFT122, PRKAR2B, IFT46, TTC8, RP2, NPHP3, UNC119B, BBS7, CDK1,
PDE6D, TUBB4B, IQCB1, SCLT1, MIR34B, CEP290, NINL, DYNLL1, IFT20, IFT80, PPP2R1A, PAFAH1B1, YWHAG, IFT52, PLK1, MOV10, TUBA4A, HAUS7, GRHL2, GRHL1, IFT70A, ARL3, CCT5, MIR449B, CKAP5,
KIF24, BBS12, CEP41, EXOC4, CEP43, KIFAP3, EXOC1, IFT27, CETN2, MIR449C, BBS1, DCTN2, C2CD3, B9D2, TCTN2, CCT2, MKKS, IFT57, AGO1, DYNLT5, ARL6, HAUS3, DYNC2I2, RFX3, GMNC,
CEP97, GBF1, TCTN1, NEDD1, EXOC7, EXOC6, DYNLT2, CSNK1E, FBF1, DEUP1, IFT74, CCDC78, HAUS8, E2F4, DYNC2LI1, TCP1, SMO, EXOC3, HSP90AA1, TNRC6B, DYNC2I1, TUBB, MCIDAS, OFD1, E2F5,
IFT38, MIR34C, HAUS2, DYNC1H1, CCP110, AGO4, IFT43, KIF17, PCM1, TFDP1, PKD1, CEP78, GRHL3, IFT56, MKS1, LZTFL1, TTC21B, BBS2, TUBA3C, AHI1, HAUS4, KIF3A, ODF2, CNTRL, CSNK1D,
TUBB6, CDK5RAP2, SFI1, CYS1, MAPRE1, PCNT, RPGRIP1L, HDAC6, DYNLL2, CLASP1, ASAP1, IFT70B, DYNLRB1, BBS5, B9D1, CNGA4, TNRC6C, INPP5E, IFT54, TUBB1, CEP83, DLL1, IFT88, DCTN1, CEP131,
TUBA8, TP73, IFT22, KIF3C, RAB8A, SDCCAG8, WDR19, HAUS5, RAB11FIP3, BBIP1, WDR35, TCTN3, CPAP, CCT8, CCNO, TUBB3, CEP250, CEP89, TUBB4A, TTBK2, CEP57, TUBA1A, NPHP1, RFX2, TRIP11,
CCT4, PLK4, HAUS6, DYNLRB2, TUBA1B, DYNC1I2, IFT140, ARL13B, TUBB8, MIR449A, CC2D2A, IFT172, DCTN3, PKD2, NEK2, CEP162, NOTCH1, CNGA2, TMEM67, NPHP4, TNRC6A, TUBA1C, EXOC5, RAB11A, GMNN,
AKAP9, NDE1, HAUS1, TUBA3E, TMEM216, TUBB2B, YWHAE, CCT3, TUBA3D, TUBAL3, MCHR1, AGO2, CNGB1, TUBG1, DYNC2H1, RHO, SEPTIN2, ACTR1A, BBS9, TNPO1, ARF4, MARK4, CEP76, DYNLT2B, CEP72,
ALMS1, AGO3, SSNA1, FOXJ1, PRKACA, CEP70, EXOC8, BBS10
